# breast cancer

Organism: Mus musculus
Source: miEAA, MNDR mature

microRNAs (33):
- mmu-miR-200c-3p
- mmu-miR-199a-5p
- mmu-miR-200b-3p
- mmu-miR-291b-3p
- mmu-miR-221-3p
- mmu-miR-302b-3p
- mmu-miR-150-5p
- mmu-miR-292a-3p
- mmu-miR-22-3p
- mmu-miR-1894-3p
- mmu-miR-9-5p
- mmu-miR-222-3p
- mmu-miR-295-3p
- mmu-miR-181a-5p
- mmu-miR-20b-5p
- mmu-miR-146a-5p
- mmu-miR-205-5p
- mmu-miR-200a-3p
- mmu-miR-17-5p
- mmu-miR-429-3p
- mmu-miR-218-5p
- mmu-miR-873a-5p
- mmu-miR-291a-3p
- mmu-miR-148a-3p
- mmu-miR-10b-5p
- mmu-miR-294-3p
- mmu-miR-20a-5p
- mmu-miR-27b-3p
- mmu-miR-193b-3p
- mmu-miR-542-3p
- mmu-miR-467a-3p
- mmu-miR-146b-5p
- mmu-miR-21a-5p
